HP_PRODUCTIVE_COUGH
Homo sapiens, MSigDB 2026.2.Hs, Human Phenotype Ontology

Productive cough. A cough that produces phlegm or mucus. []

Exact source: HP:0031245

Members (73):
ARL2BP, BCOR, BRWD1, CCDC39, CCDC40, CCNO, CFAP221, CFAP298, CFAP300, CFAP54, CFAP74, CFTR, CLXN, DAW1, DNAAF1, DNAAF11, DNAAF19, DNAAF2, DNAAF3, DNAAF4, DNAAF5, DNAAF6, DNAH1, DNAH11, DNAH5,
DNAH7, DNAH9, DNAI1, DNAI2, DNAJB13, DNAL1, DRC1, DRC2, DRC4, FIP1L1, FOXJ1, GAS2L2, HYDIN, IRF2BP2, LRRC56, MCIDAS, NABP1, NEK10, NME5, NME8, NPM1, NUMA1, ODAD1, ODAD2, ODAD3,
ODAD4, OFD1, PML, PRKAR1A, PTCRA, RARA, RPGR, RSPH1, RSPH3, RSPH4A, RSPH9, SCNN1A, SCNN1B, SCNN1G, SPAG1, SPEF2, STAT3, STAT5B, STK36, TBL1XR1, TTC12, ZBTB16, ZMYND10
